actin-mediated cell contraction
Homo sapiens, Harmonizome dataset GO Biological Process Annotations 2023

The actin filament-based process in which cytoplasmic actin filaments slide past one another resulting in contraction of all or part of the cell body. (Gene Ontology, GO_0070252)

Link: http://amigo.geneontology.org/amigo/term/GO_0070252
Set type: biological process
Association: gene-biological process associations from curated gene annotations
Measurement: association by literature curation

Genes (10):
ACTC1 CAMK2D CCDC88C EMP2 EPDR1 GSN MYL11 PARVA PDPN PIK3CA
